GO term: negative regulation of DNA strand resection involved in replication fork processing
Species: Rattus norvegicus
Database: Gene Ontology annotations
Description: Any process that stops, prevents, or reduces the frequency, rate or extent of DNA strand resection involved in replication fork processing.
Identifier: GO:0110027
Parent terms: is a regulation of DNA strand resection involved in replication fork processing; is a negative regulation of DNA-templated DNA replication
Regulates: negatively regulates DNA strand resection involved in replication fork processing
Aspect: biological process
Evidence codes: IEA electronic annotation; ISO sequence orthology; ISS sequence or structural similarity

Genes annotated directly (1):
- Dynll1 (dynein light chain LC8-type 1): involved in, ISS; IEA; ISO
